Organism: Homo sapiens
Source: DGIdb

Targets (8):
- SLCO2B1 (solute carrier organic anion transporter family member 2B1): DTC
- SERPINC1 (serpin family C member 1): FDA, PharmGKB
- SLCO1B3 (solute carrier organic anion transporter family member 1B3): DTC
- SLCO1B1 (solute carrier organic anion transporter family member 1B1): DTC
- F5 (coagulation factor V): FDA, PharmGKB
- UGT1A1 (UDP glucuronosyltransferase family 1 member A1): PharmGKB
- MPL (MPL proto-oncogene, thrombopoietin receptor): agonist; ChEMBL, GuideToPharmacology, TEND, TTD, TdgClinicalTrial
- SLC22A1 (solute carrier family 22 member 1): DTC

Compound: ELTROMBOPAG
